Structure: Caappd
Species: Caenorhabditis elegans
Database: WormBase anatomy annotations
Description: embryonic cell
Identifier: WBbt:0005991
Parent terms: is a embryonic cell

Genes expressed here (2):
- hcp-3 (Histone H3-like centromeric protein hcp-3): uncertain, WBPaper00005281
- pal-1 (Homeobox protein pal-1): WBPaper00004499

Genes expressed here: WBPaper00040986 (4):
cdc-5L, myrf-2, nhr-68, R144.3

Genes expressed here: enriched, WBPaper00061340 (300):
aagr-4 aass-1 acbp-3 acn-1 aco-1 acox-1.1 acs-5 acsd-1 ahcy-1 aldo-2 alh-10 alh-9 amdh-1 argn-1 B0205.4 B0365.9 B0393.5 B0410.3 best-3 bus-18 C05C8.7 C06C3.4 C06E7.88 C15A11.7 C17C3.1
C24B5.4 C26B9.3 C26F1.1 C27D8.2 C27D8.3 C29E4.15 C31C9.7 C31H2.4 C35E7.10 C39D10.8 C44C1.1 C44E12.1 C47E12.13 C48E7.1 C49F5.13 C51E3.6 cal-5 cat-4 cbl-1 ceeh-1 cest-24 chpf-2 cht-1 chw-1 cima-1
cki-2 clec-1 clec-196 col-121 col-176 col-43 col-76 cpg-20 cpg-24 cpg-8 cpin-1 cutl-2 cyn-6 cyp-13A10 cyp-13B1 cyp-13B2 cyp-29A4 cyp-34A1 cysl-2 D1005.2 D1014.2 D2023.1 dbd-2 dcar-1 dct-6
ddx-19 dhp-1 dhs-21 dhs-27 dhs-28 dhs-4 dhs-8 dmsr-13 dpy-10 dpy-11 dpy-14 dpy-17 dpy-2 dpy-3 dpy-7 dsl-3 dsl-6 E04F6.6 elt-3 F11A5.9 F11E6.4 F11E6.9 F15B9.8 F16B4.4 F31C3.6
F32H2.6 F32H5.3 F37A4.4 F37C4.4 F41C3.2 F41E6.5 F41E7.2 F45D3.3 F45D3.4 F45E1.4 F45E10.2 F46F11.7 F46G11.6 F48F7.3 F53B3.5 F55C9.3 F55C9.5 F57B9.1 F58H10.1 F59C6.16 F59D6.1 fah-1 far-3 far-5 fasn-1
fbn-1 fbxa-42 fbxa-46 fkb-3 frpr-7 gly-6 gmap-1 gpdh-1 gpdh-2 grsp-3 gst-19 gst-20 gst-42 gtnt-2 gtnt-51 H40L08.2 H41C03.1 haao-1 hch-1 hecw-1 hgo-1 hpd-1 hxk-1 idh-1 ifa-3
igdb-3 ins-34 K01A2.5 K02E10.4 K09G1.1 K10D3.6 kynu-1 lact-5 lam-3 let-4 let-653 lfe-2 lips-10 lrp-1 mab-21 maoc-1 mca-1 mfsc-1 mlt-11 mlt-2 mlt-3 mlt-8 mtre-1 nab-1 nac-1
nac-2 nekl-2 nhr-14 nhr-147 nhr-178 nhr-208 nhr-43 nhr-57 nhr-62 nhr-97 nhx-1 nhx-3 nit-1 nlp-29 nlp-31 nlp-33 nnt-1 noah-1 noah-2 nsph-1.2 odc-1 pah-1 pcbd-1 pdi-2 pgph-2
pgph-3 phdh-1 pmp-2 pmt-1 pmt-2 prx-5 ptr-1 ptr-23 ptr-25 pyk-2 qdpr-1 R01H10.4 R05D3.9 R08E5.1 R11F4.1 R148.5 ras-2 rhr-2 rhy-1 rips-1 rmd-2 rml-3 rml-4 rml-5 sams-1
slc-25A29 sma-1 spe-27 sqrd-1 sqt-3 srb-19 sre-16 sri-40 srlf-1 srm-1 sru-20 swm-1 sym-1 T01D1.8 T04F3.1 T09A5.4 T14B4.5 T19B10.5 T19C4.1 T22B7.3 T24C12.3 T25B9.1 T27D12.6 T28C6.8 taap-1
tag-10 tatn-1 tbx-8 tdo-2 ttc-36 ttr-18 ttr-2 ttr-20 ttr-3 txdc-12.1 txdc-12.2 txt-5 ugt-58 ugt-60 ugt-61 upp-1 vab-19 VC5.2 ven-1 W10C8.5 wrt-10 Y102A11A.5 Y105C5B.9 Y110A2AL.4 Y15E3A.4
Y22D7AL.9 Y23H5B.8 Y37A1A.2 Y37E3.30 Y38H8A.1 Y41D4B.6 Y45F10B.59 Y47G6A.21 Y54E10A.17 Y54E5A.8 Y55B1BL.1 Y57G11C.31 Y58A7A.2 Y62E10A.19 Y71F9B.9 Y77E11A.23 Y9C9A.5 ZC449.2 ZK1307.1 ZK185.3 ZK380.5 ZK402.3 ZK550.6 ZK632.4 ZK669.2
